# methionyl-tRNA aminoacylation (GO:0006431)

Organism: Mus musculus
Source: miEAA, GO Annotations indirect mature

microRNAs (2):
mmu-miR-3103-3p mmu-miR-703
